Organism: Homo sapiens
Source: Enrichr library Jensen DISEASES
Set type: genes associated with a disease
Resource: http://diseases.jensenlab.org/

Genes (23):
THPO, CD177, JAK2, PDGFRA, PDGFRB, IFNA2, STAT5A, JAK3, CD34, FAS-AS1, EIF4ENIF1, TET2, SH2B3, IDH1, DPM1, MPL, ABL1, JAK1, IFNA1, CALR, ASXL1, STAT5B, FIP1L1

Gene set: Polycythemia vera
